Roundabout signaling pathway
Xenopus laevis, Gene Ontology annotations

The series of molecular signals initiated by a SLIT protein binding to a Roundabout (ROBO) family receptor on the surface of a target cell, and ending with the regulation of a downstream cellular process, e.g. transcription.

Identifier: GO:0035385
Synonyms: ROBO signaling pathway; ROBO/SLIT signaling pathway; Roundabout signalling pathway
Parent terms: is a cell surface receptor signaling pathway
Aspect: biological process
Evidence codes: IEA electronic annotation

Genes annotated directly (2):
- robo1.L (roundabout guidance receptor 1 L homeolog): acts upstream of or within, IEA
- robo1.S (roundabout guidance receptor 1 S homeolog): acts upstream of or within, IEA
